Organism: Danio rerio
Source: Alliance of Genome Resources disease annotations
Evidence codes: IEA electronic annotation

Associated genes (27):
- chia.1 (chitinase, acidic.1): marker via orthology, IEA based on CHIT1 (Hsa)
- chia.2 (chitinase, acidic.2): marker via orthology, IEA based on CHIT1 (Hsa)
- chia.3 (chitinase, acidic.3): marker via orthology, IEA based on CHIT1 (Hsa)
- chia.4 (chitinase, acidic.4): marker via orthology, IEA based on CHIT1 (Hsa)
- chia.5 (chitinase, acidic.5): marker via orthology, IEA based on CHIT1 (Hsa)
- cxcl8a (C-X-C motif chemokine ligand 8a): implicated via orthology, IEA based on CXCL8 (Hsa)
- cxcl8b.1 (C-X-C motif chemokine ligand 8b, tandem duplicate 1): implicated via orthology, IEA based on CXCL8 (Hsa)
- cxcl8b.3 (C-X-C motif chemokine ligand 8b, tandem duplicate 3): implicated via orthology, IEA based on CXCL8 (Hsa)
- ggt1a (gamma-glutamyltransferase 1a): marker via orthology, IEA based on GGT1 (Hsa)
- ggt1b (gamma-glutamyltransferase 1b): marker via orthology, IEA based on GGT1 (Hsa)
- il17a/f1 (interleukin 17a/f1): implicated via orthology, IEA based on IL17F (Hsa) | marker via orthology, IEA based on IL17A (Hsa), IL17F (Hsa); IEA based on IL17A (Hsa)
- il17a/f3 (interleukin 17a/f3): implicated via orthology, IEA based on IL17F (Hsa) | marker via orthology, IEA based on IL17A (Hsa), IL17F (Hsa); IEA based on IL17A (Hsa)
- lta (lymphotoxin alpha (TNF superfamily, member 1)): implicated via orthology, IEA based on LTA (Hsa)
- mhc2d8.45b1 (major histocompatibility complex class II d8.45b1): implicated via orthology, IEA based on HLA-DRB1 (Hsa)
- mhc2dab (major histocompatibility complex class II DAB gene): implicated via orthology, IEA based on HLA-DRB1 (Hsa)
- mhc2dbb (major histocompatibility complex class II DBB gene): implicated via orthology, IEA based on HLA-DRB1 (Hsa)
- mhc2dcb (major histocompatibility complex class II DCB gene): implicated via orthology, IEA based on HLA-DRB1 (Hsa)
- mhc2dgb (major histocompatibility complex class II DGB gene): implicated via orthology, IEA based on HLA-DRB1 (Hsa)
- nod2 (nucleotide-binding oligomerization domain containing 2): implicated via orthology, IEA based on NOD2 (Hsa)
- si:ch73-236c18.3 (si:ch73-236c18.3): marker via orthology, IEA based on GGT1 (Hsa)
- si:ch73-59p9.2 (si:ch73-59p9.2): marker via orthology, IEA based on GGT1 (Hsa)
- si:dkey-222h21.12 (si:dkey-222h21.12): marker via orthology, IEA based on GGT1 (Hsa)
- slc11a2 (solute carrier family 11 member 2): implicated via orthology, IEA based on SLC11A1 (Hsa)
- tlr1 (toll-like receptor 1): implicated via orthology, IEA based on TLR1 (Hsa)
- tlr2 (toll-like receptor 2): implicated via orthology, IEA based on TLR2 (Hsa)
- tnfa (tumor necrosis factor a (TNF superfamily, member 2)): implicated via orthology, IEA based on LTA (Hsa), TNF (Hsa)
- tnfb (tumor necrosis factor b (TNF superfamily, member 2)): implicated via orthology, IEA based on LTA (Hsa), TNF (Hsa)

Further genes annotated to more specific terms (21):
- bfb (complement component bfb)
- c3a.1 (complement C3a, tandem duplicate 1)
- c3a.2 (complement C3a, tandem duplicate 2)
- c3a.3 (complement C3a, tandem duplicate 3)
- c3a.4 (complement C3a, tandem duplicate 4)
- c3a.6 (complement C3a, tandem duplicate 6)
- c3b.1 (complement C3b, tandem duplicate 1)
- c3b.2 (complement C3b, tandem duplicate 2)
- cfb (complement factor B)
- cfbl (complement factor b, like)
- hbl1 (hexose-binding lectin 1)
- hbl2 (hexose-binding lectin 2)
- hbl4 (hexose-binding lectin 4)
- mbl2 (mannose binding lectin 2)
- mhc2daa (major histocompatibility complex class II DAA gene)
- mhc2dga (major histocompatibility complex class II DGA gene)
- si:busm1-194e12.8 (si:busm1-194e12.8)
- tap2a (transporter associated with antigen processing, subunit type a)
- tap2c (transporter associated with antigen processing, subunit type c)
- tap2t (transporter associated with antigen processing, subunit type t, teleost specific)
- zgc:123107 (zgc:123107)

Disease: leprosy
A primary bacterial infectious disease that results in infection located in superficial peripheral nerves, located in skin, located in mucous membranes of the upper respiratory tract, located in anterior chamber of the eyes, or located in testes, has material basis in Mycobacterium leprae, which is transmitted by aerosol spread from infected nasal secretions to exposed nasal and oral mucosa. The infection has symptom skin lesions, has symptom sensory loss, has symptom motor loss and has symptom eye damage.
Identifier: DOID:1024
Synonyms: Hansen's disease; Hansen disease; Leprosies; TLR1-RELATED CONDITION
Parent terms: is a primary bacterial infectious disease; is a testicular disease; is a eye disease; is a peripheral nervous system disease; is a Mycobacterium Infections; is a upper respiratory tract disease
Child terms with annotated genes: lepromatous leprosy (20); Paucibacillary Leprosy (5)
